Organism: Homo sapiens
Source: Harmonizome dataset NURSA Protein Complexes
Set type: protein complex
Association: protein-protein complex associations by identification of protein in complex recovered using IP-MS
Measurement: protein complex by immuno-precipitation followed by mass spectrometry

Genes (33):
NPM1 E4F1 NAT10 FRYL TTC7A RPLP0 TUBA4A DARS1 TUBB WNK1 HSPA8 TARDBP TUBB4B EEF1A1 RUVBL2 NUCLEOLIN HSPA5 H2BC3 RUVBL1 RPL8 ERC2 TOP2B RPL7 MAPRE1 TOP2A
DCD RPL12 HSPA1A NUMA1 HSPB1 RBBP4 TUBA1C PRPF19

Gene list: BL1581 (E4F1)
